GO term: adenosine kinase activity
Species: Candida tropicalis MYA-3404
Database: Gene Ontology annotations
Description: Catalysis of the reaction: ATP + adenosine = ADP + AMP.
Identifier: GO:0004001
Synonyms: adenosine 5-phosphotransferase activity
Parent terms: is a nucleoside kinase activity
Aspect: molecular function
Evidence codes: IEA electronic annotation

Genes annotated directly (1):
- ADO1 (adenosine kinase): enables, IEA
